Caspase-5 (CASP5)
Therapeutic Target Database, patented-recorded target

Gene: CASP5
Synonyms: Protease TY; Protease ICH-3; ICH3; ICE(rel)-III; CASP-5
Class: Peptidase
EC number: EC 3.4.22.58
Function: During non-canonical inflammasome activation, cuts CGAS and may play a role in the regulation of antiviral innate immune activation. Mediator of programmed cell death (apoptosis).

Drugs by highest clinical status
Investigative: M826 (inhibitor)
